Term: alcoholic pancreatitis
Species: Homo sapiens
Database: DISEASES (Jensen lab), experiments channel; confidence from 1 to 5
Description: Acute or chronic INFLAMMATION of the PANCREAS due to excessive ALCOHOL DRINKING. Alcoholic pancreatitis usually presents as an acute episode but it is a chronic progressive disease in alcoholics.
Identifier: DOID:4988
Parent terms: is a pancreatitis; is a Alcohol-Related Disorders

Genes annotated directly: confidence 2, TIGA (21):
- CTRC (chymotrypsin C)
- RBM41 (RNA binding motif protein 41)
- NUP62CL (nucleoporin 62 C-terminal like)
- PRSS1 (serine protease 1)
- CELA2A (chymotrypsin like elastase 2A)
- RADX (RPA1 related single stranded DNA binding protein, X-linked)
- CASP9 (caspase 9)
- DNAJC16 (DnaJ heat shock protein family (Hsp40) member C16)
- DNAAF6 (dynein axonemal assembly factor 6)
- MTRNR2L6 (MT-RNR2 like 6 (pseudogene))
- TBC1D8B (TBC1 domain family member 8B)
- RNF128 (ring finger protein 128)
- EFHD2 (EF-hand domain family member D2)
- TRPV6 (transient receptor potential cation channel subfamily V member 6)
- CELA2B (chymotrypsin like elastase 2B)
- EPHB6 (EPH receptor B6)
- CLDN2 (claudin 2)
- MORC4 (MORC family CW-type zinc finger 4)
- RIPPLY1 (ripply transcriptional repressor 1)
- PRSS2 (serine protease 2)
- FHAD1 (forkhead associated phosphopeptide binding domain 1)

Genes annotated directly: confidence 1, TIGA (13):
AGMAT, BCAR1, C5orf46, CFDP1, CTRB1, CTRB2, DDI2, JAKMIP2, PLEKHM2, PWWP3B, SCGB3A2, SPINK1, ZFP1
